# hsa-miR-3663-5p

Organism: Homo sapiens
Source: Harmonizome dataset TargetScan Predicted Nonconserved microRNA Targets
Set type: microRNA
Association: target gene-microRNA associations predicted using nonconserved miRNA seed sequences
Measurement: association by computational motif search

Genes (458):
FERMT3, NEURL2, PIGA, TM4SF18, CSRP1, EMB, ZNF569, SNX2, DCDC2, CPNE3, CLEC1A, SECISBP2L, KLRG1, EML5, SVBP, ANKRD30A, SYT4, PRKX, BMP6, SYNGR3, PHYKPL, DAW1, LRR1, GRIA4, ATP2B4,
APOO, ECM2, CDC7, RASGEF1B, KLK3, SMARCE1, CRYBG1, IL2RA, PAX3, BBS10, AAGAB, NAT9, HMGB2, FPGS, GPR179, AKR1B15, KIF9, RPAP3, TNRC6C, NFE2, POLR2D, OTOR, INSYN2B, SELENOI, TMEM202,
KRTAP3-2, RCOR2, STEAP1B, ATG4C, DUSP11, PSME4, STEAP2, TESPA1, ENDOU, EARS2, DYNC1LI2, REM1, NHSL1, SGPP1, ICE1, RSKR, DBNDD2, DNAJC25-GNG10, JPT2, CD80, MTRNR2L5, MTRNR2L10, MTRNR2L3, NKIRAS1, DIO2,
PAEP, CD180, PRSS23, SLC39A3, FUT2, KANSL1L, SLC2A11, ZNF48, P2RY4, KLK10, GNG10, ZNF480, TMPRSS11B, RNF213, IL33, MAP4K2, G6PC2, PLIN2, MAX, GUSB, HOMER2, HS3ST2, ABCC5, CENPO, IL1RAP,
G3BP2, PNMA2, AMZ1, NEU3, ARRDC2, ALDH3B2, CNOT8, FBXO3, MARK3, TMEM185A, ATG5, ELOB, MARS2, NAXD, DUSP16, PLEKHB2, RIIAD1, PTGER2, SLC67A2, KIF13A, TMEM267, ZSCAN31, SRPK1, NRG2, PAQR4,
GABRA4, SNX10, REEP1, PCDH7, TYROBP, AKAP19, ZFYVE19, SLC25A20, PLCXD3, TMEM254, LOXL3, ATXN7, OSBPL10, MFRP, ITIH3, VTI1B, KLF4, ZNF155, VMAC, AREL1, CPD, CANX, C1QTNF5, FHAD1, RACGAP1,
MIS12, HS3ST4, AHSP, GCAT, GFI1B, YPEL4, VNN2, SLC39A11, ZNF701, KCNA6, SEMA6D, ZNF213, CCR7, IPO8, MYOCD, NAA40, SLC35G3, GSTA2, CD4, FOXI2, AMIGO2, CPNE1, KDELR3, CNOT7, WDR59,
PGBD5, LACC1, ZNF346, PCDH1, CCNB2, PDLIM4, ALS2, ZBTB26, MYH15, MAN2B1, AK9, ZNF845, FBRSL1, ERLEC1, E2F2, ONECUT1, TBC1D12, MPPED2, CRLF3, LRRCC1, SMAD9, HM13, BAIAP2L1, AHR, SLC35E2B,
VAT1L, GJA9, AKAP12, DLEC1, USP3, CNGB1, LDB3, CARF, CSGALNACT2, COL5A2, RFFL, CORO6, INA, SCO1, PXYLP1, AMH, SLC35F5, TCOF1, MBTPS2, FOXN4, SLC35A5, DENND3, FMN2, LINC03042, GLIPR1,
IER3IP1, TTC9, PKD1L1, CKAP2L, ACTB, SIX1, GOLGA4, ZDHHC18, MED21, SPINK7, MSRB3, ACLY, RNPS1, PEX3, CHD2, FCHO2, KLHL25, SAP30BP, ERI1, NR3C2, NHERF4, NFS1, CAPN6, NETO1, KIAA0040,
MYO5B, ZNF502, ESCO2, CD46, SLC25A15, DAP, VCPKMT, LRTOMT, SFXN2, NEDD4, PNMA8A, RBM19, ASF1A, DHX33, LRAT, B3GNT5, ATRNL1, BTBD7, AHCTF1, MLC1, ENOX2, NRK, HDAC6, PRDM2, UPP2,
FUT3, NCAPG, BMS1, ERP44, FERMT2, EVI2B, CRIPT, KIF24, SAMD7, NLGN1, RAB3IL1, ALX1, SLC12A5, TSSK6, SOHLH2, MBNL2, SAMD9, MCHR2, ADAM2, CYB561, UBR2, ANGPTL2, LIG3, MPZL1, ABCB11,
SELENON, BET1L, ZNF350, CCDC169-SOHLH2, MAOA, TMEM203, TIGD6, MTMR2, BTRC, ARF6, C3orf62, PCDHB13, SPSB4, TRPC5OS, TMEM132C, FBLN1, DEGS1, HES2, CDR1, DGKQ, CLCF1, PRKAA1, KCNA1, PCDH11Y, GOLGA7B,
PCDH11X, FSTL4, P2RY6, MKLN1, PRELID3B, GEN1, IL12B, IFNGR2, MME, SNX4, PYGO2, LHFPL2, MPI, GNAO1, SLC25A26, CORIN, C1QTNF1, KIAA0319, NRBP2, PDE4B, KCNJ6, BBOF1, MMP19, FBXO17, CREB3L2,
PCSK1, LMX1A, SAE1, SBF2, HSD17B7, PVR, LRRC59, TBC1D4, POLR2J3, ZC3H7A, ARHGEF38, KSR1, CACNG2, PAK5, BEGAIN, EHF, HECTD2, HSPA12A, PCSK6, TRNAU1AP, AZIN1, LRRTM4, FKBP14, ANKRD45, LILRA5,
FAM180A, IFT38, EIF3I, GTF2A2, NR2F2, ZNF655, RRM1, AK1, KLF17, FPR2, MCTP1, EIF2A, PIGZ, TMEM167B, MRGBP, HSCB, TNFRSF10A, CAMK1D, PHF11, KDR, ZNF229, ADARB1, ARRDC5, STC1, SCAMP5,
PNPLA5, ZNF562, PDZD7, S100PBP, NEXMIF, SIRPB2, CARD14, UNC13C, ITPK1, HSFY1, HSFY2, CHAMP1, MTX3, RUNX3, BUD13, DUSP19, CNOT6, PDLIM5, NDUFAF7, CD59, MEIS2, APOL4, UGGT1, KLHL13, STX18,
COX6A1, CTC1, SECISBP2, POLE4, EVPLL, SLFN5, GFPT1, ARRDC4, LMOD3, ADAM10, FMN1, KCNJ16, MRPL49, PGP, APBA3, GLYATL3, GNA14, ZNF785, EPM2A, MYO1F, IL1RN, ZNHIT1, P2RX7, ZBTB44, TEC,
ATG9A, CDK5RAP3, FAM153B, SERTM1, DEFB110, COL16A1, PTPRB, TIMM50

Link: http://www.targetscan.org/cgi-bin/targetscan/vert_70/targetscan.cgi?mirg=hsa-miR-3663-5p
